mitral valve hypoplasia
Mus musculus, Mouse Genome Informatics, Mammalian Phenotype annotations of single-gene genotypes

decrease in the number of normal cells in normal arrangement in the mitral valve, typically resulting in decreased size

Identifier: MP:0031523
Synonyms: bicuspid valve hypoplasia; hypoplastic bicuspid valve; hypoplastic bicuspid valves; hypoplastic left atrioventricular valve; hypoplastic left AV valve; hypoplastic mitral valve
Parent terms: is a small mitral valve; is a atrioventricular valve hypoplasia

Genes whose perturbation gives this phenotype (4):
- b2b1709Clo: b2b1709Clo/b2b1709Clo
- b2b1432Clo: b2b1432Clo/b2b1432Clo
- b2b464Clo: b2b464Clo/b2b464Clo
- b2b635Clo: b2b635Clo/b2b635Clo
